MP_INCOMPLETE_EMBRYO_TURNING
Mus musculus, MSigDB 2026.2.Mm, Mammalian Phenotype Ontology

arrest of the axial rotation of the germ layers of the embryo during the primitive streak/early somite stage

Exact source: MP:0001701

Members (76):
Alg5 Apc Arf4 Atp1b1 Bmp2 Ccnf Cd2bp2 Cdh5 Chp1 Csk Cyp26a1 Dad1 Disp1 Dync2li1 Ehbp1 Elp1 Ep300 Epb41l5 Fn1 Folr1 Gcn1 Glmn Gmeb2 Got2 Hacd2
Has2 Huwe1 Ipmk Itga5 Kat7 Kctd5 Kdm2a Kdm8 Kif3a Kif3b Krit1 Lhx1 Mdfi Mgat1 Mtor Nckap1 Nr6a1 Opa1 Paxip1 Pdgfra Pdpk1 Pitx2 Pnpla6 Procr Pten
Ptk7 Ptprb Qki Rapgef2 Rdh10 Rprd2 Rrn3 Setd2 Smad1 Smad5 Smo Ss18 Stk11 Sufu T Tal1 Tgds Traf7 Ttbk2 Ubr5 Urm1 Usb1 Vangl2 Yap1 Zeb2
Zmym2
